regulation of canonical Wnt signaling pathway
Homo sapiens, Harmonizome dataset GO Biological Process Annotations 2023

Any process that modulates the rate, frequency, or extent of the Wnt signaling pathway through beta-catenin, the series of molecular signals initiated by binding of a Wnt protein to a frizzled family receptor on the surface of the target cell, followed by propagation of the signal via beta-catenin, and ending with a change in transcription of target genes. (Gene Ontology, GO_0060828)

Link: http://amigo.geneontology.org/amigo/term/GO_0060828
Set type: biological process
Association: gene-biological process associations from curated gene annotations
Measurement: association by literature curation

Genes (208):
PRKN, WNT5A, CHD8, GLI3, NKD2, TLE3, SOX9, FRMD8P1, UBR5, APC, CAV1, EGFR, CSNK1A1, MRPS12, TNKS, NKX2-5, DKKL1, LIMD1, GSKIP, DKK1, GPC5, DKK3, ANKRD6, JUP, MDK,
AMER1, SNAI2, IGFBP2, PPM1B, APOE, COL1A1, CSNK1D, IGFBP1, TBL1X, USP8, TLE6, SOX4, UBAC2, NPHP4, SFRP4, TBL1XR1, ILK, TLE1, PTPRU, LZTS2, GSK3A, TLE5, SFRP5, GSK3B, RNF146,
WLS, DKK4, KANK1, CAPRIN2, BIRC8, TPBGL, BAMBI, MCC, GPC3, DACT1, TMEM170B, STK4, NOG, MLLT3, USP47, LMBR1L, ZNF703, FZD9, ATP6AP2, TMEM9, APC2, SFRP1, CCAR2, LRRK2, ZBED3,
TMEM131L, ZEB2, FRZB, BICC1, STK3, PTPRO, BMAL1, AXIN2, TPBG, PPP1CA, CCDC88C, SHISA6, CSNK1G2, DAB2IP, NKD1, CCL14, GNAQ, JADE1, DAPK3, GREM1, SFRP2, WNT11, CSNK1A1L, PPM1A, SOX17,
XIAP, FZD6, PPM1N, VCP, SMURF2, FRAT1, TGFB1, FRMD8, LATS2, LOC102724928, TMEM64, WNT3A, CTNND1, RBX1, DACT3, GPRC5B, LGR6, TLE7, WNK2, TLE4, SIAH2, PIN1, DRAXIN, OTUD5, IGFBP6,
NRARP, CSNK1G3, FOLR1, RSPO1, WNK1, RUVBL1, LYPD6, FUZ, OTULIN, CCNYL1, CTNND2, TRPM4, INVS, GID8, CYLD, AMFR, LGR4, FAM53B, STK11, DDIT3, CDK14, AMER3, BMP2, RUVBL2, CCNY,
PTK7, HHEX, SOX2, CSNK1E, LGR5, DAB2, KREMEN1, RNF14, TMEM278, FZD7, ADGRA2, WWTR1, AMER2, RBMS3, DAAM2, NFKB1, HECW1, PRICKLE1, SEMA5A, LRRK1, SDHAF2, TMEM198, NHERF1, TMEM88, MAD2L2,
LATS1, BTRC, CDH3, JRK, SCEL, DDX3X, UBE2B, TCF7L2, HDAC1, LRP4, TLE2, RNF220, DKK2, PLEKHA4, SOX13, CSNK1G1, PRDM15, PSEN1, FGFR2, NPHP3, EGF, SOST, FGF10, PFDN5, USP34,
SOX7, TNKS2, GLI1, AXIN1, EMD, ZNRF3, IGFBP4, CCNYL2
